Organism: Macaca mulatta
Source: Gene Ontology annotations
Aspect: cellular component
Evidence codes: IEA electronic annotation

Genes annotated directly (2):
- CALCRL: part of, IEA
- RAMP1: part of, IEA

GO term: CGRP receptor complex
A transmembrane, G protein-coupled signaling receptor complex recognized by calcitonin gene-related peptides (CGRP).
Identifier: GO:1990406
Synonyms: calcitonin gene-related polypeptide receptor complex; Calcitonin-gene-related peptide receptor complex; CGRP-R complex
Parent terms: is a calcitonin family receptor complex
